Organism: Homo sapiens
Source: Harmonizome dataset PFOCR Pathway Figure Associations 2024
Set type: pathway
Association: protein-pathway associations extracted from figures in published literature
Measurement: association by literature curation

Genes (20):
ECSIT, UBB, CAT, FLNA, MKKS, FCER2, EGFR, EGF, ITPKA, ACTB, TNF, RALB, NF1, JUN, ELK1, CD4, MAX, FAS, ADA, TRAF2

Set: PMC3062410__F2
Networks most highly represented by transcripts differentially associated with HuR after IR treatment (Pathway Figure Optical Character Recognition, )
Study: PMC3062410
Link: https://pfocr.wikipathways.org/figures/PMC3062410__F2.html
